PI3K-Akt signaling pathway
Homo sapiens, PTMsigDB

Category: WikiPathways pathway sites

Proteins with sites that go up (16):
- EIF4B (eukaryotic translation initiation factor 4B): S406 up
- AKT2 (AKT serine/threonine kinase 2): T309 up; S474 up
- PKN2 (protein kinase N2): T814 up; T816 up; T958 up; S815 up
- SGK3 (serum/glucocorticoid regulated kinase family member 3): T320 up
- IKBKG (inhibitor of nuclear factor kappa B kinase regulatory subunit gamma): S377 up; Y374 up
- RPS6KB1 (ribosomal protein S6 kinase B1): S434 up; T412 up; S394 up; T252 up
- SGK1 (serum/glucocorticoid regulated kinase 1): T256 up; S422 up
- EIF4EBP1 (eukaryotic translation initiation factor 4E binding protein 1): T46 up; T70 up; S65 up; T37 up
- PRKCA (protein kinase C alpha): T228 up; S226 up
- PKN1 (protein kinase N1): T774 up
- MDM2 (MDM2 proto-oncogene): S157 up; S186 up; S166 up
- RPS6 (ribosomal protein S6): S236 up; S235 up
- IKBKB (inhibitor of nuclear factor kappa B kinase subunit beta): S177 up; S181 up
- BRCA1 (BRCA1 DNA repair associated): S988 up
- AKT3 (AKT serine/threonine kinase 3): T305 up
- AKT1 (AKT serine/threonine kinase 1): T308 up; T450 up; S473 up

Proteins with sites that go down (10):
- BAD (BCL2 associated agonist of cell death): S75 down
- CASP9 (caspase 9): S183 down
- CDKN1A (cyclin dependent kinase inhibitor 1A): T145 down
- CDKN1B (cyclin dependent kinase inhibitor 1B): Y88 down
- FOXO3 (forkhead box O3): S253 down; T32 down
- GSK3B (glycogen synthase kinase 3 beta): S9 down
- GYS1 (glycogen synthase 1): S641 down; S11 down; S8 down; S645 down
- MYC (MYC proto-oncogene, bHLH transcription factor): T58 down; S62 down
- TSC1 (TSC complex subunit 1): S511 down; S487 down
- TSC2 (TSC complex subunit 2): S939 down; T1462 down
